microRNA set: GO0005497 androgen binding
Species: Homo sapiens
Database: miEAA, miRWalk GO mature

microRNAs (5):
- hsa-let-7b-5p
- hsa-miR-10a-5p
- hsa-miR-124-3p
- hsa-miR-185-5p
- hsa-miR-488-5p
